Organism: Homo sapiens
Source: Enrichr library CellMarker Augmented 2021
Set type: marker genes of a cell type
Resource: http://biocc.hrbmu.edu.cn/CellMarker/

Genes (99):
FAM3D VWA2 COL17A1 PLA2R1 LCN2 FUT3 PLEKHS1 TLR3 AGR3 POSTN FMO6P MAP3K19 LAMC2 SLC13A2 GRHL2 GNA14 ANKDD1B PIGR FMO2 ERN2 BTC FAM216B TSPAN8 SLC34A2 SLC44A4
FER1L6 DUOXA2 GSTA1 MAST4 MALL CLIC6 FUT2 SDR16C5 CFI SLC5A1 GIPC2 MECOM SERPINB3 IL33 MROH9 WFDC2 FXYD3 PLSCR4 S100A14 AGR2 BPIFA1 ADH1C SLC6A14 CXCL17 IL20RA
C1orf87 CFTR CEACAM7 CDC50B RARRES1 ADGRF5 TMPRSS4 MPZL2 DUOXA1 CFH CIMIP1 STOML3 SLCO2A1 CP CEACAM6 ACE2 AQP5 GGT6 IRF6 SLC5A8 PROM1 WFDC6 MS4A8 ATP8B1 ITGB6
CFB DMBT1 CAPN8 MXRA5 MUC4 ITGA2 CMAHP BPIFB1 LPP AHR DUOX2 TSPAN1 LMO7 F3 ADH7 SCGB2A1 EHF CLCA4 MUC20 TMPRSS2 CEACAM5 TEKT1 POF1B CAPN13

Gene list: Hematopoietic Stem cell:Umbilical Cord Blood
